# T Follicular Regulatory Cell, lymph node

Organism: Homo sapiens
Source: Human Reference Atlas ASCT+B tables
Organ: lymph node
References: Lim HW, Hillsamer P, Kim CH. Regulatory T cells can migrate to follicles upon T cell activation and suppress GC-Th cells and GC-Th cell-driven B cell responses. J Clin Invest. 2004 Dec;11411:1640-9. https://doi.org/10.1172/JCI22325. Erratum in: J Clin Invest. 2005 Jan;1151:195. PMID: 15578096; PMCID: PMC529283.; https://doi.org/10.1172/JCI200422325; Sayin I, Radtke AJ, Vella LA, Jin W, Wherry EJ, Buggert M, Betts MR, Herati RS, Germain RN, Canaday DH. Spatial distribution and function of T follicular regulatory cells in human lymph nodes. J Exp Med. 2018 Jun 4;2156:1531-1542. https://doi.org/10.1084/jem.20171940. Epub 2018 May 16. PMID: 29769249; PMCID: PMC5987920.; https://doi.org/10.1084/jem.20171940

Gene markers (5):
CD3D, CD4, CXCR5, FOXP3, IL2RA

Protein markers (4):
- CD25+
- CD3+
- CD4+
- FOXP3+

Located in: Light Zone; Interfollicular Cortex
